Organism: Mus musculus
Source: Enrichr library ENCODE TF ChIP-seq 2015
Set type: target genes near binding peaks of a transcription factor in ChIP experiments
Resource: http://genome.ucsc.edu/ENCODE/downloads.html

Genes (2000):
0610031O16Rik, 0610040F04Rik, 1600014C10Rik, 1600029I14Rik, 1700003M07Rik, 1700007F19Rik, 1700010I14Rik, 1700016H13Rik, 1700016L04Rik, 1700016P04Rik, 1700017G19Rik, 1700018F24Rik, 1700018L02Rik, 1700020M21Rik, 1700022H16Rik, 1700025N23Rik, 1700028I16Rik, 1700030A11Rik, 1700030J22Rik, 1700030N03Rik, 1700034H15Rik, 1700047G03Rik, 1700049E22Rik, 1700063D05Rik, 1700069L16Rik,
1700072B07Rik, 1700088E04Rik, 1700109G15Rik, 1810034E14Rik, 2010003K11Rik, 2010204K13Rik, 2200002D01Rik, 2210409E12Rik, 2210416O15Rik, 2310001H17Rik, 2310015A10Rik, 2310033P09Rik, 2310069B03Rik, 2410004B18Rik, 2410124H12Rik, 2610005L07Rik, 2610524H06Rik, 2900097C17RIK, 3200001D21Rik, 4632415L05Rik, 4732491K20Rik, 4833412C05Rik, 4930412C18Rik, 4930432J09Rik, 4930465K10Rik,
4930473A02Rik, 4930478P22Rik, 4930488B22Rik, 4930503O07Rik, 4930509E16Rik, 4930512B01Rik, 4930521E06Rik, 4930524O08Rik, 4930548G14Rik, 4930552P12Rik, 4930556C24Rik, 4930564D02Rik, 4930579G18Rik, 4931408D14Rik, 4931440P22Rik, 4933406C10Rik, 4933422A05Rik, 5430405H02Rik, 5730403I07Rik, 5730416F02Rik, 5730420D15Rik, 5730455P16Rik, 6530411M01Rik, 6720483E21Rik, 6820431F20Rik,
8030442B05Rik, 9330175M20Rik, 9330179D12Rik, 9330182O14Rik, 9430015G10Rik, 9430060I03Rik, 9430091E24Rik, 9530026F06Rik, 9530027J09Rik, 9530052E02Rik, 9530068E07Rik, 9530082P21Rik, 9830166K06Rik, A230108P19Rik, A630001G21Rik, A730043L09Rik, A730056A06Rik, A930015D03Rik, AA387883, AA388235, Aadat, Aanat, Abat, Abca1, Abca2,
Abcb8, Abcb9, Abcc4, Abcg1, Abhd11os, Abhd14a, Abhd14b, Abhd16a, Ablim3, Abr, Abraxas1, Abt1, Abtb2, Acaa1b, Acaa2, Acbd4, Ache, Ccr10, Acot11, Acrbp, Acsf2, Acss2, Actr1a, Adam32, Adam5,
Adamts10, Adamts17, Adamtsl2, Adamtsl5, Adar, Adcy3, Adcy7, Adgrb2, Adgrv1, Adh1, Adhfe1, Adnp, Adprhl1, Adprs, Adra2a, Adra2b, Adrb2, Adrm1, Afg2b, Aftph, Ago2, Ahcyl1, Ahcyl2, Ahnak, Ahsa1,
AI413582, AI847159, Aipl1, Aire, Ajm1, Ajuba, Ak3, Akap17b, Akap8l, Akr1b8, Akt1, Aldh5a1, Aldh8a1, Aldoart2, Alg10, Alk, Alkbh2, Alkbh4, Alkbh7, Allc, Alox12e, Alpk3, Alpl, Als2, Amdhd1,
Amh, Amigo3, Amn, Amz2, Anapc7, Ankdd1b, Ankle1, Ankrd17, Ankrd2, Ankrd33, Ankrd39, Ankrd44, Ankrd46, Ankrd52, Ankrd6, Ankrd63, Ankrd68, Anks1, Antxr1, Aoc2, Aox1, Aox3, Ap1ar, Ap1m2, Ap3m1,
Ap4e1, Ap5b1, Ap5s1, Apba1, Apeh, Apex2, Apmap, Apob, Apobec2, Apobec3, Arfgap1, Arhgap19, Arhgap26, Arhgap39, Arhgap4, Arhgap9, Arhgdia, Arhgef12, Arhgef40, Arid2, Arid3a, Ark2n, Arl11, Arl14epl, Arl2,
Arl5c, Armc5, Arpc3, Arrb2, Arrdc3, Artn, Asap2, Asb16, Asb4, Asb6, Ascl5, Asf1b, Asgr1, Asic5, Asl, Asnsd1, Asphd1, Atad2b, Atat1, Atf3, Atg101, Atl1, Atosb, Atp2c2, Atp5mc2,
Atp5me, Atp5pb, Atp6v0c, Atp6v0c-ps2, Atp6v0d1, Atp6v0e, Atp6v1g2, Atp7a, Atp8b2, Atp8b5, Atrx, Atxn1l, AU021063, Aup1, Avpr1a, Avpr1b, AW495222, Azi2, Azin1, B230206H07Rik, B3galt4, B3glct, B3gnt2, B3gnt3, B3gnt7,
B3gnt8, B3gnt9, B4galnt1, B4galt7, B9d1, Bak1, Bambi, Basp1, Baz1a, Bbc3, Bbs10, BC004004, BC005624, BC024582, BC030867, BC048609, BC051142, BC056474, Bcas1os2, Bcl2, Bcl2l1, Bcl2l11, Bcl6b, Bclaf3, Bdh2,
Becn1, Best1, Bhlhe40, Bicdl2, Bltp2, Bmp1, Bpi, Bricd5, Brpf3, Btbd16, Btbd18, Btc, Btnl1, Btnl10, Bub1, Bvht, C030006K11Rik, C1qa, C1qbp, C1ql4, C1qtnf9, C1ra, C1rb, C1rl, C1s1,
C2cd4d, C330013E15Rik, C330022C24Rik, C4bp-ps1, C78339, Ca12, Ca13, Cabyr, Hpca, Cacna1s, Cacnb3, Cacng5, Calca, Calcoco2, Caly, Camk1d, Camta2, Capn1, Capn2, Capn8, Carhsp1, Carm1, Carmil1, Carmn, Cars2,
Cask, Caskin2, Castor1, Catip, Catsper4, Catsperg2, Catsperz, Cbl, Cblc, Cbs, Cby1, Ccdc110, Ccdc142, Ccdc177, Ccdc191, Ccdc38, Ccdc42, Ccdc71l, Ccdc83, Ccdc88b, Ccdc88c, Ccdc97, Ccdc9b, Ccin, Ccny,
Cd151, Cd22, Cd24a, Cd276, Cd300ld3, Cd300lg, Cd55, Cd68, Cdc14a, Cdc16, Cdc42bpg, Cdc42ep2, Cdc50c, Cdc73, Cdh10, Cdh23, Cdh24, Cdk13, Cdk20, Cdk3, Cdk5rap1, Cdk5rap3, Cdk9, Cdkl1, Cdkl2,
Cdkl4, Cdkn2b, Cebpa, Cebpb, Cebpd, Cela3b, Celf5, Cemip, Cemip2, Cenpb, Cenpc1, Cenpp, Cep164, Cep55, Cep70, Cercam, Cfap100, Cfap276, Cfap46, Cfap77, Cfap97d1, Cfc1, Cgnl1, Chadl, Chchd7,
Chct1, Chd1l, Chd9, Chit1, Chmp1a, Chmp1b2, Chmp7, Chrm1, Chrm4, Chrm5, Chrna10, Chrna9, Chrnb2, Chrnb4, Chst11, Chsy1, Ciao1, Ciao3, Ciart, Cib2, Cideb, Cimap1a, Cimip5, Ciroz, Clcc1,
Cldn20, Clec2d, Clec2i, Clec4d, Cln5, Clpp, Clu, CML3, Cmtm3, Cnga3, Cnih4, Cnmd, Cnn2, Cnnm2, Cnnm3, Cntnap1, Cntnap5c, Cntrl, Coa7, Cog1, Coil, Col13a1, Col1a1, Col1a2, Col6a2,
Comtd1, Copg1, Coprs, Coq2, Corin, Coro2a, Cox14, Cox17, Cox19, Cox20, Cox6a1, Cpeb3, Cped1, Cplane2, Cpt2, Crb2, Crbn, Creb3l1, Crebrf, Crh, Crisp2, Csf2, Csf3, Csk, Csmd3,
Csn1s2b, Csnk2b, Cst6, Cstdc2, Ct47, Ctdsp1, Ctdsp2, Ctnnal1, Ctso, Ctsr, Ctxn1, Cuedc1, Cux1, Cxcl16, Cxcl3, Cxcr4, Cxxc1, Cyc1, CYHR1, Cyp17a1, Cyp19a1, Cyp1a1, Cyp1b1, Cyp21a1, Cyp2w1,
Cyp4f18, D030025P21Rik, D17H6S53E, D330023K18Rik, D330050G23Rik, D3Ertd751e, D5Ertd605e, D730005E14Rik, D8Ertd738e, Dact3, Dalrd3, Dapk1, Dapk2, Daxx, Dbt, Dcbld1, Dctpp1, Ddah2, Ddias, Ddit4, Ddo, Ddx19a, Ddx20, Ddx24, Ddx41,
Ddx46, Ddx49, Decr2, Def6, Defb21, Defb36, Dennd10, Dennd2c, Dennd2d, Depdc7, Deptor, Dgcr6, Dgkz, Dhrs3, Dhx16, Dhx57, Dhx58, Dhx8, Diaph1, Dip2b, Dipk1a, Dkk4, Dlk2, Dll4, Dlx2,
Dlx3, Dmap1, Dmwd, Dnah1, Dnajb14, Dnajb5, Dnajc22, Dner, Dnm1, Dnmbp, Dnmt3a, Dnmt3l, Dnpep, Dop1a, Dop1b, Dpy19l1, Dpy30, Dpysl3, Drc12, Drc3, Dsel, Dtl, Dtwd2, Dtx4, Dus3l,
Dusp1, DUSP13, Dusp23, Dusp3, Dync1li2, Dynlt5, E130018N17Rik, E230025N22Rik, E330013P04Rik, Ebf4, Ect2l, Edn1, Eef2, Efna1, Efnb1, Egln3, Egr1, Egr2, Ehbp1l1, Ehd2, Ehd3, Eid2, Eid2b, Eif2ak1, Eif3f,
Eif3g, Elapor1, Elf3, Elf4, Eln, Elovl4, Elp2, Eme2, Emilin2, Endov, Enpp5, Entpd6, Eogt, Ep400, Epha1, Epha4, Ephb1, Ephb3, Ephb6, Ephx1, Ephx3, Epm2a, Eppin, Eps15l1, Erap1,
Erbb3, Ercc4, Ercc8, Erfe, Erh, Erich6b, Erlin2, Ermp1, Erp27, Esam, Esr2, Ess2, Etfrf1, Etv2, Eva1c, Ext2, Eya2, Ezr, Fa2h, Faap100, Faap20, Fabp12, Fadd, Fads3, Fads6,
Faf2, Fam131b, Fam151b, Fam161a, Fam167b, Fam171a2, Fam178b, Fam187a, Fam187b, Fam220a, Fam222a, Fam227a, Fam228b, Fam236c, Fam241b, Fam3a, Fam50b, Fam98c, Fanca, Fbxl22, Fbxl6, Fbxo33, Fbxo34, Fbxo43, Fbxo6,
Fbxw8, Fem1a, Fermt3, Fes, Fgd6, Fgf13, Fgf7, Fhod3, Fig4, Fimp1, Flot1, Fmod, Fntb, Foxa3, Foxj1, Foxp4, Foxs1, Frg1, Frs3, Ftx, Fuca1, Fut7, Fxyd4, Fzd5, G630025P09Rik,
Gaa, Gadd45b, Gadd45g, Galns, Galnt4, Galp, Garem1, Garem2, Gas1, Gask1b, Gata3, Gatad1, Gbp3, Gcc1, Gcsam, Gdf15, Gdf5, Gfi1b, Gfm1, Gfra4, Ggcx, Ggt7, Galt, Gh, Gigyf1,
Gimap3, Gimap8, Gins4, Gipc3, Gipr, Gjc2, Gli1, Glipr1l1, Glipr2, Glod5, Glra2, Glt6d2, Glyctk, Gm10825, Gm11517, Gm11544, Gm11627, Gm12070, Gm13003, Gm13031, Gm13807, Gm14164, Gm14207, Gm15008, Gm15408,
Gm15663, Gm15708, Gm15910, Gm16897, Gm16998, Gm17762, Gm19461, Gm19522, Gm19897, Gm2011, Gm20199, Gm20753, Gm20754, Gm2109, Gm2762, Gm3086, Gm3336, Gm4598, Gm4827, Gm5468, Gm5544, Gm6225, Gm6525, Gm7457, Gm8439,
Gm9920, Gmfg, Gmppb, Gna14, Gnai3, Gnat1, Gng3, Gng8, Gnmt, Gnpda1, Gnptab, Golga2, Golga5, Golgb1, Gorasp2, Gosr1, Gpam, Gpank1, Gpatch11, Gpr107, Gpr108, Gpr153, Gpr160, Gpr55, Gprasp2,
Gprc5b, Gpx8, Gramd2a, Grcc10, Grifin, Grik4, Grin1os, Grk2, Grk5, Grm4, Grm8, Grn, Grpel1, Grpr, Gsg1l, Gstm1, Gtf2h2, Gtsf1l, Guca1b, Gucy1b2, Gypa, H13, H1f2, H2-Oa, H2-Ob,
H2-T23, H2ac13, H2bc13, H4c11, Hapln2, Haspin, Haus7, Hbq1a, Hbq1b, Hcar1, Hcn3, Hcrtr1, Hdac6, Heatr5b, Hectd3, Hes2, Hexb, Hgfac, Hic1, Hk1, Hmgcs2, Hoga1, Homer1, Homer3, Hook2,
Hoxc10, Hoxc5, Hoxd3os1, Hpcal1, Hs1bp3, Hsd17b14, Hsd17b6, Hsd3b7, Hsh2d, Hspb9, Htr1a, Htr3b, Htr6, Htra2, Hyal3, Icam2, Icam5, Id2, Idnk, Idua, Ifit2, Ifnb1, Ift140, Igf1r, Igfbp4,
Ikbkg, Il17rd, Il18r1, Il20ra, Il6, Il7r, Inhbe, Inka1, Inpp1, Inpp5k, Insl3, Insrr, Insyn2b, Ints14, Ints15, Ints7, Ip6k1, Iqub, Irag1, Irak1, Irak2, Irak3, Irf2bpl, Irf5, Irf7,
Irf9, Irgq, Irs2, Iscu, Islr2, Isoc2a, Isoc2b, Itga10, Itga4, Itgb6, Itih1, Itln1, Itm2c, Itpk1, Jagn1, Jak2, Katnbl1, Kbtbd13, Kcna7, Kcng3, Kcnh4, Kcnip1, Kcnj11, Kcnk13, Kcnk15,
Kcnk7, Kcnrg, Kctd16, Kdelr1, Kdm1b, Khdc4, Kidins220, Kif23, Kif26a, Kifc1, Kifc2, Kifc3, Kifc5b, Klc2, Klf16, Klf3, Klhdc9, Klhl17, Klhl22, Klhl24, Mafa, Kmt5a, Kpna6, Krt222, Krtap10-20,
Krtap12-20, Lactbl1, Lamc1, Ldlrad4, Letm2, Letmd1, Lgi4, Lgr6, Lif, Limk2, Lix1, Lmna, Lmo1, Lmtk2, LOC100503496, Lpar6, Lrch1, Sap25, Lrcol1, Lrig2, Lrmda, Lrp1, Lrp10, Lrp4, Lrrc15,
Lrrc20, Lrrc24, Lrrc26, Lrrc3, Lrrc3c, Lrrc45, Lrrc49, Lrrc4c, Lrrc66, Lrrc71, Lrrc73, Lrrc75a, Lrrk1, Lrrn3, Lsm11, Lsm2, Lsmem1, Lsr, Ltb, Ltb4r2, Ltbp1, Ltbp2, Ltbp4, Luc7l, Ly6e,
Ly6g5b, Ly6g5c, Lyl1, Lyrm7, Lyrm9, Lysmd1, Lyzl6, M1ap, M6pr, Macrod1, Madcam1, Magel2, Magix, Magt1, Man1a, Man2a1, Man2b2, Man2c1, Map1lc3b, Map3k15, Map3k4, Map3k5, Map4, Map4k5, Mapk8ip3,
Mapk9, Mapkap1, Mapkapk3, Mapkapk5, Marchf5, Marcksl1, Mast1, Matcap1, Mbnl3, Lpcat4, Mc3r, Mc5r, Mcu, Meak7, Med11, Med13, Med23, Med4, Megf10, Megf8, Meis1, Meltf, Memo1, Mep1b, Mesp1,
Metap1d, Mettl17, Mettl2, Mettl21a, Mettl22, Mettl27, Mettl28, Mex3b, Mfsd8, Mgat5, Mgat5b, Mgst3, Mical2, Mical3, Micos13, Midn, Mien1, Miga2, Mir124a-3, Mir129-1, Mir130a, Mir141, Mir142, Mir143, Mir145a,
Mir148b, Mir149, Mir187, Mir1893, Mir1897, Mir1900, Mir1906-2, Mir192, Mir194-2, MIR1965, Mir200c, Mir2861, Mir294, Mir295, Mir3065, Mir3077, Mir3082, Mir3086, MIR3096, Mir322, Mir351, Mir3960, Mir425, Mir449c, Mir466i,
Mir468, Mir503, Mir5129, Mir5132, Mir615, Mir686, Mir688, Mir697, Mir718, Mir759, Mir92b, Mirlet7b, Miso1, Mlf2, Mlst8, Mmgt2, Mmp14, Mmp17, Mmp19, Mnd1, Mob3b, Mocs1, Mok, Morc4, Morf4l2,
Morn2, Morn3, Mpnd, Mrgbp, Mrgpre, Mrpl17, Mrpl38, Mrpl41, Mrpl45, Mrpl53, Mrps26, Mrps34, Ms4a19, Msantd1, Msh4, Msrb2, Mterf1a, Mtfmt, Mtfp1, Mthfs, Mthfsl, Mtnr1a, Mtres1, Mttp, Muc1,
Mx2, Mycl, Myh11, Mylk4, Myo1d, Myo1h, Myo7a, Myof, Myog, Myom3, Myrf, Nabp2, Nacad, Nagpa, Nags, Nanog, Napa, Naprt, Nat8f4, Ncam2, Nceh1, Ncf1, Nckipsd, Ndor1, Ndst1,
Ndufa6, Ndufaf2, Ndufaf4, Ndufaf6, Ndufb10, Ndufc1, Ndufs7, Ndufv2, Ndufv3, Nedd4l, Nek3, Nek8, Nemf, Nemp1, Nemp2, Nes, Neu1, Neurl1b, Neurl2, Neurog2, Nfkb2, Nfkbia, Nfkbil1, Nfx1, Ngfr,
Nhej1, Nhlrc1, Niban3, Nifk, Nipal1, Nipal3, Nit2, Nkpd1, Nlrx1, Nme3, Nme8, Nmnat2, Nmrk2, Nmur1, Nob1, Nol4l, Nop10, Npb, Npc1, Npdc1, Npff, Nphp3, Npl, Npr1, Nr1h3,
Nr1i2, Nr6a1, Nrgn, Nrn1l, Nrtn, Nrxn1, Nrxn2, Nsfl1c, Nt5c, Nt5c1a, Nt5m, Ntf5, Ntng2, Ntrk1, Nudt17, Nup133, Nutf2, Nutf2-ps1, Nxn, Nyap1, Oas3, Ocm, Ocstamp, Odad1, Ogfr,
Olfm2, Olfml2a, Olfml3, Oma1, Or10ag52, Or2ad1, Or2c1, Or2h2, Or2w25, Or2y3, Or2z2, Or52h2, Or52z1, Orai1, ORF61, Otos, Ovca2, Oxt, P2rx1, P2ry6, P3h3, Padi2, Pafah2, Palm, Pals2,
Paqr8, Parl, Parm1, Parp3, Patz1, Paxbp1, Pbxip1, Pcbd2, Pcdha2, Pcdhb14, Pcdhb17, Pcdhb18, Pcdhb21, Pcdhb22, Pcdhb8, Pcdhga4, Pcdhgb6, Pcdhgb7, Pcdhgb8, Pcgf3, Pcnx1, Pcnx2, Pcp4, Pdcd2l, Pde12,
Pdhb, Pdk2, Pdlim7, Pdxdc1, Pdzd9, Pear1, Peg12, Peg13, Pepf, Pex10, Pex11g, Pex26, Pex39, Pex5, Pex7, Pfdn6, Pfkfb1, Pfkfb3, Pfkl, Pfn4, Pgam5, Pgap6, Pgbd1, Pgm3, Phactr3,
Phf1, Phka2, Phlda1, Phldb1, Phlpp1, Phyh, Pi16, Pidd1, Pigk, Pigv, Pigyl, Pigz, Pik3ap1, Pik3ip1, Pik3r5, Pink1, Pip5k1a, Pip5k1c, Pip5kl1, Pisd-ps1, Pisd-ps2, Pisd-ps3, Pitpnc1, Pitpnm1, Pklr,
Pkn3, Pla2g1b, Plaat3, Plag1, Plcd3, Plcg1, Plcl1, Plcl2, Pld2, Plec, Plek2, Plekhb1, Plekhg2, Plekhg4, Plekhg5, Plekho2, Plgrkt, Plin3, Plk4, Plpp5, Plscr5, Plxna1, Plxna2, Pmm1, Pmpcb,
Pnpla2, Poc1b, Poglut3, Pola2, Pole2, Polh, Polq, Polr1f, Rbp7, Pomk, Pop5, Pop7, Postn, Pou2f1, Pou2f2, Ppard, Ppdpf, Ppef2, Ppfia4, Ppifos, Ppil1, Ppm1f, Ppm1j, Ppp1r14a, Ppp2cb,
Ppp6r2, Ppt2, Ppy, Prcp, Prdm1, Prex1, Prkag2os1, Prkce, Prkcg, Prlhr, Prnd, Prodh2, Prph, Prpsap1, Prss32, Prss41, Prss56, Prss57, Prxl2c, Psg16, Psg19, Psip1, Psmb5, Psmc3, Psmd11,
Psmd6, Psors1c2, Pten, Ptger3, Pth2r, Ptk2b, Ptms, Ptpn9, Ptpre, Ptprj, Ptpru, Ptrh1, Pts, Pxn, Tns1, Qtrt2, Rab11fip4, Rab13, Rab1b, Rab26os, Rab27a, Rab37, Rab5if, Rabac1, Rac3,
Rad51d, Radil, Rae1, Rai1, Ralgds, Ramac, Ramp1, Rap2c, Rapgef1, Rapgef3, Rapgefl1, Rasa4, Rasd1, Rasgef1a, Rasgef1c, Rasip1, Rasl11a, Rassf3, Rassf5, Rbak, Rbis, Rbm15b, Rbm17, Rbm48, Rbm4b,
Rbpjl, Rcc1, Rcc2, Rdh18-ps, Rec114, Renbp, Reps1, Rev1, Rffl, Rfpl4b, Rftn1, Rgma, Rgs20, Rgs9, Rhbdf2, Rhobtb2, Rhof, Rhog, Rhoq, Rhox11, Rhpn2, Rilp, Rimbp3, Ripor3, Ripply1,
Rnaseh2c, Rnd2, Rnf183, Rnf207, Rnf215, Rnf216, Rnf43, Rph3al, Rpl11, Rpl14, Rpl36, Rpl7l1, Rpp14, Rpp21, Rpp25l, Rpp30, Rps6kc1, Rrbp1, Rrh, Rrp1, Rrp9, Rrs1, Rtca, Rtl9, Rtn2,
Rtn4, Rtn4r, Rtn4rl1, Rubcnl, Rufy4, Rwdd2a, Rwdd3, Rxfp3, S100a14, S100a7a, Cabp1, S1pr1, Saa3, Sac3d1, Sack1h, Samd4b, Samd9l, Sap18, Sap18b, Sbf1, Scaf8, Scai, Scap, Scara5, Scarb2,
Scd2, Scgb1c1, Sclt1, Scn3a, Scnm1, Scnn1g, Sco2, Scrn2, Sdad1, Sec14l5, Sec24c, Sec31b, Secisbp2, Sectm1b, Selenoi, Selenom, Sell, Sema3c, Senp3, Serpinb1a, Serpinb9, Setmar, Sez6l2, Sfr1, Sgf29,
Sgsm2, Sh2d5, Sh3bp2, Sh3bp5, Sh3glb1, Sh3kbp1, Shc4, Shroom1, Siglec15, Sik2, Sirt4, Sirt7, Six5, Slc10a4-ps, Slc12a9, Slc16a11, Slc25a1, Gda, Slc25a22, Slc25a23, Slc25a38, Slc25a45, Slc26a2, Slc2a4, Slc30a1,
Slc33a2, Slc35a2, Slc35b2, Slc35e4, Slc36a1, Slc37a1, Slc37a2, Slc39a13, Slc39a6, Slc39a9, Slc43a2, Slc44a2, Slc44a4, Slc47a2, Slc48a1, Slc52a2, Slc52a3, Slc5a8, Slc60a2-ps2, Slc6a4, Slc6a8, Slc7a7, Slc9a4, Slco2b1, Slfn1,
Slfn10, Slfn3, Slfn5os, Slitrk6, Slx9, Smagp, Smarcc2, Smc3, Smim12, Smim45, Smim5, Smim8, Smpd4, Smtnl2, Smyd2, Snai1, Snai3, Snapc2, Snapin, Snf8, Snora64, Snora70, Snord52, Snrpe, Snx19,
Socs1, Socs2, Socs3, Xdh, Sort1, Sox10, Sox6, Spag1, Spag7, Spata20, Spata31d1c, Spata33, Spc24, Spef2, Spg7, Spint2, Spmip4, Spns1, Spry1, Spryd4, Spryd7, Srcin1, Ssh2, St3gal1, St3gal3,
Stag1, Stag2, Stat6, Steap1, Stim1, Stk38l, Stox1, STRA13, Stra8, Stum, Stx3, STXBP3A, Suds3, Sufu, Sumo3, Suox, Supt3, Sympk, Synj2, Synpo2, Sypl1, Sys1, Syt8, T2, Taf11,
Taf1c, Tafa2, Tagln, Tango2, Tap2, Tapbp, Tas2r126, Tbc1d14, Tbc1d21, Tbc1d7, Tbc1d9b, Tbl1x, Tbl3, Tbx3os2, Tbx6, Tcaf2, Tcea2, Tchp, Tcp11, Tctn1, Tctn3, Tdrp, Tedc2, Tekt4, Tektip1,
Telo2, Tent5a, Tent5b, Tent5d, Tert, Tesk1, Tesk2, Tesmin, Tet1, Tex22, Tex264, Tex48, Tfeb, Tgfa, Tgfb1i1, Tgfb3, Tgfbr1, Tgfbr3, Tgm2, Tha1, Thap7, Thbs3, Thumpd1, Thumpd2, Ticam1,
Tigd2, Timcc, Timd5, Timm22, Tinf2, Tiparp, Tirap, Tkfc, Tlr1, Tlr3, Tlr6, Tm4sf5, Tm7sf2, Tmcc2, Tmed6, Tmem102, Tmem106c, Tmem127, Tmem14a, Tmem151b, Tmem158, Tmem167b, Tmem176a, Tmem176b, Tmem191,
Tmem203, Tmem220, Tmem229b, Tmem232, Tmem242, Tmem270, Tmem44, Tmem82, Tmem92, Tmem95, Tmprss9, Tmtc2, Tnfaip8l2, Tnk2os, Tnnt3, Tnr, Togaram2, Tom1l2, Tomm40l, Tomm5, Top1mt, Tor2a, Tpd52l2, Tph2, Tpmt,
Tprn, Traf3, Traf5, Trappc2l, Trappc3, Trappc3l, Trappc5, Trav3-3, Trem1, Trex1, Trib1, Trib2, Trib3, Trim24, Trim30a, Trim31, Trim65, Trim69, Trim80, Trip10, Trip6, Trir, Trmt10a, Trmt112, Trmu,
Trp53i11, Trpc1, Trpm5, Trpv2, Tsc1, Tsc22d3, Tsen54, Tsfm, Tsga10, Tshr, Tspan1, Tspan18, Tspan6, Tspyl1, Ttc12, Ttc16, Ttc19, Ttll1, Ttll6, Ttpal, Tuba3a, Tubb5, Tulp4, Twsg1, Tyk2,
Tyro3, Tysnd1, Uap1l1, Ube2e3, Ube2l3, Ube2l6, Ube2q1, Ube4a, Uck1, Uckl1, Ugt1a7c, Uhrf1, Ulk2, Unc45a, Unc5cl, Upk1a, Upk2, Uqcc2, Uqcrc1, Urad, Ush1g, Usp20, Usp26, Usp42, Usp50,
Usp9x, Vars2, Vat1, Vaultrc5, Vav2, Vcf2, Vegfa, Vegfb, Vegfd, Vezt, Vgll4, Vim, Vmn1r20, Vmn2r29, Vmo1, Vps18, Vps35l, Vps36, Vps37d, Vps4a, Vta1, Vwa3a, Vwa5b2, Wdr18, Wdr38,
Wdr41, Wdr46, Wdr70, Wdr77, Wdr83, Wee2, Wfdc10, Wfdc2, Wfdc9, Wif1, Wnk4, Wnt7a, Wwox, Xbp1, Xist, Xpa, Xpo5, Xpr1, Xtbd1, Xylb, Yars2, Ybx2, Yif1a, Ypel1, Ypel5,
Zbp1, Zbtb14, Zbtb22, Zc2hc1a, Zc2hc1c, Zc3h10, Zc3h14, Zcchc9, Zdhhc18, Zdhhc9, Zeb2, Zfand5, Zfp1004, Zfp1005, Zfp113, Zfp229, Zfp251, Pex1, Zfp341, Zfp345, Zfp36l2, Zfp398, Zfp426, Zfp51, Zfp52,
Zfp54, Zfp638, Zfp639, Zfp652, Zfp663, Zfp696, Zfp729a, Zfp746, Zfp786, Zfp821, Zfp948, Zfp949, Zfp952, Zfp983, Zfta, Zfx, Zmym3, Zng1, Znrf1, Zpbp, Zpbp2, Zswim7, Zswim8, Zyx, Zzz3

Gene set: SMC3 MEL cell line mm9
